# negative regulation of hydrolase activity (GO:0051346)

Organism: Drosophila melanogaster
Source: FlyEnrichr library GO Biological Process 2018
Set type: genes annotated to a Gene Ontology biological process

Genes (14):
Snx16, CG44008, Mbs, conu, CG14689, CG31391, CG31467, CG13551, CG9135, CG8726, CG32812, Slob, rush, uri
